lncRNA binding
Aspergillus nidulans FGSC A4, Gene Ontology annotations

Binding to a long noncoding RNA (lncRNA).

Identifier: GO:0106222
Synonyms: long noncoding RNA binding
Parent terms: is a RNA binding
Aspect: molecular function
Evidence codes: IEA electronic annotation

Genes annotated directly (1):
- ANIA_01340 (polyadenylate-binding protein): enables, IEA
